Patent foramen ovale
Homo sapiens, Human Phenotype Ontology gene annotations

Failure of the foramen ovale to seal postnatally, leaving a potential conduit between the left and right cardiac atria.

Identifier: HP:0001655
Synonyms: Persistent foramen ovale; PFO
Parent terms: is a Abnormal atrial septum morphology

Genes with this phenotype in their diseases (157):
- OCLN: pseudo-TORCH syndrome 1 (OMIM:251290, 1/5)
- ALPK3 (alpha kinase 3): cardiomyopathy, familial hypertrophic 27 (OMIM:618052, 1/1)
- BICRA: Coffin-Siris syndrome 12 (OMIM:619325, 1/12)
- FLNA: Terminal osseous dysplasia-pigmentary defects syndrome (ORPHA:88630, occasional)
- KDM6A: Kabuki syndrome 1 (OMIM:147920, 5/35)
- ATP6V1E1: autosomal recessive cutis laxa type 2C (OMIM:617402, 1/2)
- ANAPC7: Ferguson-Bonni neurodevelopmental syndrome (OMIM:619699, 1/11)
- DST: lethal congenital contracture syndrome 12 (OMIM:621511, 1/1)
- LONP1: CODAS syndrome (OMIM:600373, 1/1)
- MID1: Opitz GBBB syndrome (ORPHA:2745, occasional)
- TMEM147: neurodevelopmental disorder with facial dysmorphism, absent language, and pseudo-pelger-huet anomaly (OMIM:620075, 2/22)
- NKX2-1: Brain-lung-thyroid syndrome (ORPHA:209905, very rare)
- ACADVL: Very long chain acyl-CoA dehydrogenase deficiency (ORPHA:26793, occasional)
- KDM2B: neurodevelopmental disorder with congenital cardiac defects and variable renal and ocular abnormalities (OMIM:621474, 2/10)
- TRRAP: developmental delay with or without dysmorphic facies and autism (OMIM:618454, 3/24)
- CCT3: neurodevelopmental disorder with speech or visual impairment and brain hypomyelination (OMIM:621034, 1/1)
- VPS33B: arthrogryposis, renal dysfunction, and cholestasis 1 (OMIM:208085, 2/62)
- TBX5: Holt-Oram syndrome (OMIM:142900, 4/103)
- RERE: neurodevelopmental disorder with or without anomalies of the brain, eye, or heart (OMIM:616975, 1/10)
- ATN1: congenital hypotonia, epilepsy, developmental delay, and digital anomalies (OMIM:618494, 1/8)
- KDM1A (lysine demethylase 1A): Palatal anomalies-widely spaced teeth-facial dysmorphism-developmental delay syndrome (ORPHA:477993, occasional)
- NRAS: Noonan syndrome 6 (OMIM:613224, 1/13)
- PACS1: Schuurs-Hoeijmakers syndrome (OMIM:615009); Schuurs-Hoeijmakers syndrome (ORPHA:329224, occasional)
- WDR35: cranioectodermal dysplasia 2 (OMIM:613610)
- EP300: Rubinstein-Taybi syndrome due to EP300 haploinsufficiency (ORPHA:353284, occasional); Rubinstein-Taybi syndrome due to CREBBP mutations (OMIM:180849, 1/4)
- FOXF1: alveolar capillary dysplasia with misalignment of pulmonary veins (OMIM:265380, 3/37)
- RNU4ATAC: microcephalic osteodysplastic primordial dwarfism type I (OMIM:210710, 1/10)
- SNRPN: Prader-Willi syndrome due to translocation (ORPHA:177907, occasional)
- LZTR1: Noonan syndrome 2 (OMIM:605275, 4/26)
- TMEM94: intellectual developmental disorder with cardiac defects and dysmorphic facies (OMIM:618316, 1/10)
- UBR7: Li-Campeau syndrome (OMIM:619189, 1/7)
- PIGN: Multiple congenital anomalies-hypotonia-seizures syndrome (ORPHA:280633, frequent)
- PPP1R13L: arrhythmogenic cardiomyopathy with variable ectodermal abnormalities (OMIM:620519, 1/14)
- TRA2B: Ramond-Elliott neurodevelopmental syndrome (OMIM:621421, 3/13)
- ASCC1: spinal muscular atrophy with congenital bone fractures 2 (OMIM:616867, 2/2)
- CDC42BPB: Chilton-Okur-Chung neurodevelopmental syndrome (OMIM:619841, 1/10)
- RBSN: congenital myelofibrosis with anemia, neutropenia, developmental delay, and ocular abnormalities (OMIM:620939, 1/3)
- SOX17: primary pulmonary hypertension 7 (OMIM:621248, 8/27)
- UFC1: neurodevelopmental disorder with spasticity and poor growth (OMIM:618076, 1/8)
- CACHD1: Davis-Wells syndrome (OMIM:621566, 1/6)
- LMNB1: microcephaly 26, primary, autosomal dominant (OMIM:619179, 1/7)
- CEP295: Seckel syndrome 11 (OMIM:620767, 1/4)
- MED16: Guillouet-Gordon syndrome (OMIM:621220, 1/20)
- RPL3L: cardiomyopathy, dilated, 2D (OMIM:619371, 1/5)
- MED13L: Developmental delay-facial dysmorphism syndrome due to MED13L deficiency (ORPHA:369891, occasional); cardiac anomalies - developmental delay - facial dysmorphism syndrome (OMIM:616789)
- MRPL3 (mitochondrial ribosomal protein L3): combined oxidative phosphorylation defect type 9 (OMIM:614582, 1/1)
- ZIC3: heterotaxy, visceral, 1, X-linked (OMIM:306955, 1/2)
- STAMBP: microcephaly-capillary malformation syndrome (OMIM:614261)
- HSPA9: even-plus syndrome (OMIM:616854, 1/3)
- UGGT1: Congenital disorder of glycosylation, type IICC (OMIM:621381, 1/1)
- STAG2: Holoprosencephaly 13, X-linked (OMIM:301043, 1/12)
- FANCI: Fanconi anemia complementation group I (OMIM:609053, 1/3)
- KMT2D: choanal atresia-athelia-hypothyroidism-delayed puberty-short stature syndrome (OMIM:620186, 1/9); Kabuki syndrome 1 (OMIM:147920, 5/35)
- DVL3: autosomal dominant Robinow syndrome 3 (OMIM:616894, 1/4)
- COL11A1: fibrochondrogenesis 1 (OMIM:228520)
- GATA6: heart defects, congenital, and other congenital anomalies (OMIM:600001, 2/15); Pancreatic hypoplasia-diabetes-congenital heart disease syndrome (ORPHA:2255, very frequent)
- ZNF699: DEGCAGS syndrome (OMIM:619488, 1/13)
- NAA10: Ogden syndrome (OMIM:300855, 2/8)
- FGF4: Short-Rib Thoracic Dysplasia 22 without Polydactyly (OMIM:621260, 1/1)
- FBXL4: mitochondrial DNA depletion syndrome 13 (OMIM:615471, 7/46)
- RELN (reelin): Lissencephaly syndrome, Norman-Roberts type (ORPHA:89844, occasional)
- FEM1B: neurodevelopmental disorder with behavioral, ear, and skeletal abnormalities (OMIM:621263, 2/5)
- PAN2 (poly(A) specific ribonuclease subunit PAN2): developmental delay with variable cardiac and renal congenital anomalies and dysmorphic facies (OMIM:621384, 1/1)
- TSFM: fatal mitochondrial disease due to combined oxidative phosphorylation defect type 3 (OMIM:610505, 1/2)
- WDR37: neurooculocardiogenitourinary syndrome (OMIM:618652, 1/5)
- DHRS3: craniosynostosis-scoliosis syndrome (OMIM:621499, 1/9)
- NOTCH1: Adams-Oliver syndrome 5 (OMIM:616028)
- RSPRY1: Progressive spondyloepimetaphyseal dysplasia-short stature-short fourth metatarsals-intellectual disability syndrome (ORPHA:457395, occasional)
- SETD1A (SET domain containing 1A, histone lysine methyltransferase): epilepsy, early-onset, with or without developmental delay (OMIM:618832, 1/4)
- LTBP4: cutis laxa with severe pulmonary, gastrointestinal and urinary anomalies (OMIM:613177, 2/3)
- TWIST1: Sweeney-Cox syndrome (OMIM:617746, 1/2)
- TGFB3: Rienhoff syndrome (OMIM:615582, 1/43)
- FOCAD: liver disease, severe congenital (OMIM:619991, 2/14)
- NF1: Neurofibromatosis type 1 due to NF1 mutation or intragenic deletion (ORPHA:363700, very rare)
- WLS: Zaki syndrome (OMIM:619648, 2/8)
- CACNA1C: Timothy syndrome (OMIM:601005, 5/17)
- DPF2: Coffin-Siris syndrome 7 (OMIM:618027, 1/8)
- MAP3K7: frontometaphyseal dysplasia 2 (OMIM:617137); cardiospondylocarpofacial syndrome (OMIM:157800, 1/1)
- TGFBR2: Loeys-Dietz syndrome 2 (OMIM:610168, 1/2)
- ATXN7L3 (ataxin 7 like 3): Harel-Tora neurodevelopmental syndrome (OMIM:621377, 1/8)
- ALG12: ALG12-congenital disorder of glycosylation (OMIM:607143); ALG12-CDG (ORPHA:79324, very rare)
- KRAS: Noonan syndrome 3 (OMIM:609942, 1/2)
- TASP1: Suleiman-El-Hattab syndrome (OMIM:618950, 1/4)
- B3GAT3: Larsen-like syndrome, B3GAT3 type (OMIM:245600)
- AFF4: Cognitive impairment-coarse facies-heart defects-obesity-pulmonary involvement-short stature-skeletal dysplasia syndrome (ORPHA:444077, occasional); cognitive impairment - coarse facies - heart defects - obesity - pulmonary involvement - short stature - skeletal dysplasia syndrome (OMIM:616368, 1/3)
- POGZ: intellectual disability-microcephaly-strabismus-behavioral abnormalities syndrome (OMIM:616364, 1/5)
- NONO: intellectual developmental disorder, X-linked, syndromic 34 (OMIM:300967, 1/3); Macrocephaly-intellectual disability-left ventricular non compaction syndrome (ORPHA:466791, occasional)
- DAW1: ciliary dyskinesia, primary, 52 (OMIM:620570, 1/6)
- UBE2A: X-linked intellectual disability, Nascimento type (ORPHA:163956, occasional)
- AMMECR1: midface hypoplasia, hearing impairment, elliptocytosis, and nephrocalcinosis (OMIM:300990, 1/1)
- DSE: Ehlers-Danlos syndrome, musculocontractural type 2 (OMIM:615539, 1/1)
- FLCN: Potocki-Lupski syndrome (OMIM:610883)
- CCNQ: syndactyly-telecanthus-anogenital and renal malformations syndrome (OMIM:300707, 1/6)
- NDE1: Lissencephaly syndrome, Norman-Roberts type (ORPHA:89844, occasional)
- PPP1CB: Noonan syndrome-like disorder with loose anagen hair 2 (OMIM:617506, 4/9)
- CACNA1D: aldosterone-producing adenoma with seizures and neurological abnormalities (OMIM:615474, 1/2)
- FIG4: Yunis-Varon syndrome (OMIM:216340, 1/2)
- FBXW11: neurodevelopmental, jaw, eye, and digital syndrome (OMIM:618914, 1/7)
- NCAPG2 (non-SMC condensin II complex subunit G2): Khan-Khan-Katsanis syndrome (OMIM:618460, 1/2)
- RIPK4: Bartsocas-Papas syndrome 1 (OMIM:263650, 1/3)
- IFT56: biliary, renal, neurologic, and skeletal syndrome (OMIM:619534, 2/6)
- CHMP1A: pontocerebellar hypoplasia type 8 (OMIM:614961, 1/6)
- MED11: neurodegeneration with developmental delay, early respiratory failure, myoclonic seizures, and brain abnormalities (OMIM:620327, 1/6)
- IPO8: VISS syndrome (OMIM:619472, 1/9)
- RAI1: PMP22-RAI1 contiguous gene duplication syndrome (ORPHA:477817, occasional); Potocki-Lupski syndrome (OMIM:610883)
- ROBO1: neurooculorenal syndrome (OMIM:620305, 1/7)
- TRIP4: spinal muscular atrophy with congenital bone fractures 1 (OMIM:616866, 1/4)
- HACD1: congenital myopathy 11 (OMIM:619967, 1/8)
- THSD1: lymphatic malformation 13 (OMIM:620244, 2/4)
- PKDCC: rhizomelic limb shortening with dysmorphic features (OMIM:618821, 1/2)
- SMAD6: aortic valve disease 2 (OMIM:614823, 2/20)
- CHST3: Larsen-like syndrome, B3GAT3 type (OMIM:245600)
- GNB5: language delay and attention deficit-hyperactivity disorder/cognitive impairment with or without cardiac arrhythmia (OMIM:617182, 1/8); GNB5-related intellectual disability-cardiac arrhythmia syndrome (ORPHA:542306, occasional)
- EHMT1: Kleefstra syndrome 1 (OMIM:610253, 5/109)
- PLD1: cardiac valvular defect, developmental (OMIM:212093)
- RAC1: Microcephaly-corpus callosum and cerebellar vermis hypoplasia-facial dysmorphism-intellectual disability syndrome (ORPHA:500159, occasional)
- SMC3: Cornelia de Lange syndrome 3 (OMIM:610759, 1/1)
- GNPTAB: Mucolipidosis type II (ORPHA:576, occasional)
- YY1: Gabriele-de Vries syndrome (ORPHA:506358, occasional); Gabriele de Vries syndrome (OMIM:617557, 1/8)
- MED12: cholestasis-pigmentary retinopathy-cleft palate syndrome (OMIM:301068, 1/4)
- MTX2: mandibuloacral dysplasia progeroid syndrome (OMIM:619127, 1/7)
- UNC13A: neurodevelopmental disorder with hypotonia, epilepsy, and absent speech (OMIM:621455, 1/1)
- STAT1: STAT1-related autoimmune enteropathy and endocrinopathy-susceptibility to chronic infections syndrome (ORPHA:391487, occasional)
- STK4: combined immunodeficiency due to STK4 deficiency (OMIM:614868, 3/3)
- PRIM1: primordial dwarfism-immunodeficiency-lipodystrophy syndrome (OMIM:620005, 2/5)
- CDK8 (cyclin dependent kinase 8): intellectual developmental disorder with hypotonia and behavioral abnormalities (OMIM:618748, 1/12)
- NIPBL: Cornelia de Lange syndrome 1 (OMIM:122470, 2/18)
- NKX2-5 (NK2 homeobox 5): hypothyroidism, congenital, nongoitrous, 5 (OMIM:225250, 1/4)
- KATNB1: Lissencephaly syndrome, Norman-Roberts type (ORPHA:89844, occasional)
- FRYL: Pan-Chung-Bellen syndrome (OMIM:621049, 1/3)
- PRR12: neuroocular syndrome 1 (OMIM:619539, 1/3)
- CLXN (calaxin): ciliary dyskinesia, primary, 53 (OMIM:620642, 1/3)
- DNA2: mitochondrial DNA deletion syndrome with progressive myopathy (OMIM:615156, 1/4)
- IGF1R (insulin like growth factor 1 receptor): growth delay due to insulin-like growth factor I resistance (OMIM:270450)
- FBXO22: Tayoun-Maawali syndrome (OMIM:621184, 3/7)
- MAX: polydactyly-macrocephaly syndrome (OMIM:620712, 1/3)
- SMG8: Alzahrani-Kuwahara syndrome (OMIM:619268, 1/9)
- TKT: Transketolase deficiency (ORPHA:488618, occasional); transketolase deficiency (OMIM:617044, 1/5)
- ESAM: neurodevelopmental disorder with intracranial hemorrhage, seizures, and spasticity (OMIM:620371, 1/1)
- CREBBP: Rubinstein-Taybi syndrome due to CREBBP mutations (OMIM:180849, 1/4); Rubinstein-Taybi syndrome due to CREBBP mutations (ORPHA:353277, occasional)
- POLR1A: acrofacial dysostosis Cincinnati type (OMIM:616462, 4/14)
- FRA10AC1 (FRA10A associated CGG repeat 1): neurodevelopmental disorder with growth retardation, dysmorphic facies, and corpus callosum abnormalities (OMIM:620113, 1/5)
- VPS33A (VPS33A core subunit of CORVET and HOPS complexes): Mucopolysaccharidosis-like syndrome with congenital heart defects and hematopoietic disorders (ORPHA:505248, occasional)
- SUCLG1: Fatal infantile lactic acidosis with methylmalonic aciduria (ORPHA:17, very rare)
- TM2D3: neurocardiorenal malformation syndrome (OMIM:621379, 1/2)
- SDHD: Mitochondrial Complex II Deficiency Nuclear Type 3 (OMIM:619167, 1/1)
- CSGALNACT1: skeletal dysplasia, mild, with joint laxity and advanced bone age (OMIM:618870, 1/2)
- CIROP (ciliated left-right organizer metallopeptidase): visceral heterotaxy 12 (OMIM:619702, 2/21)
- PPP2R5D: Houge-Janssens syndrome type 1 (ORPHA:457279, very rare)
- DDX6: intellectual developmental disorder with impaired language and dysmorphic facies (OMIM:618653, 2/3)
- AGO2: Lessel-Kreienkamp syndrome (OMIM:619149, 3/21)
- LDB3: cardiomyopathy, dilated, 2l (OMIM:621237, 1/1)
- TALDO1: transaldolase deficiency (OMIM:606003)
- PHGDH: Neu-Laxova syndrome 1 (OMIM:256520)
- TBX20: atrial septal defect 4 (OMIM:611363, occasional)
- SH3PXD2B: Frank-Ter Haar syndrome (OMIM:249420, 1/1)
- SCUBE3: short stature, facial dysmorphism, and skeletal anomalies with or without cardiac anomalies 2 (OMIM:619184, 1/14)
